# autosomal dominant intellectual developmental disorder 7

Organism: Rattus norvegicus
Source: Rat Genome Database disease ontology annotations
Evidence codes: ISO sequence orthology; ISS sequence or structural similarity

An autosomal dominant intellectual developmental disorder that is characterized by intellectual disability including impaired speech development, autism spectrum disorder including anxious and/or stereotypic behavior problems, and microcephaly and that has material basis in an autosomal dominant mutation of the DYRK1A gene on chromosome 21q22.13.

Genes annotated directly (1):
- Dyrk1a (dual specificity tyrosine phosphorylation regulated kinase 1A): ISO from OMIM; ISO from ClinVar PMID:16199547; ISS from MouseDO

Identifier: DOID:0070037
Synonyms: autosomal dominant mental retardation 7; autosomal dominant non-syndromic intellectual disability 7; DYRK1A-RELATED CONDITION; DYRK1A-RELATED DISORDER; DYRK1A-RELATED INTELLECTUAL DISABILITY SYNDROME; DYRK1A syndrome
Parent terms: is a autosomal dominant intellectual developmental disorder
